# Leber plus disease

Organism: Rattus norvegicus
Source: Alliance of Genome Resources disease annotations
Evidence codes: IEA electronic annotation

A syndrome characterized by Leber's hereditary optic neuropathy in combination with other serious systemic or neurological abnormalities.

Associated genes (1):
- Prickle3 (prickle planar cell polarity protein 3): implicated via orthology, IEA based on Prickle3 (Mmu)

Further genes annotated to more specific terms (2):
- Mecr (mitochondrial trans-2-enoyl-CoA reductase)
- mt-Atp6 (ATP synthase 6, mitochondrial)

Identifier: DOID:0111754
Synonyms: LHON plus disease
Parent terms: is a syndrome; is a Leber hereditary optic neuropathy
Child terms with annotated genes: Leber hereditary optic neuropathy and dystonia (1); Leber hereditary optic neuropathy with demyelinating disease of CNS (1)
